low-density lipoprotein particle binding (GO:0030169)
Rattus norvegicus, miEAA, GO Annotations indirect mature

microRNAs (3):
rno-miR-125a-3p, rno-miR-125a-5p, rno-miR-455-5p
